metal resistance: increased (cobalt dichloride)
Candida albicans SC5314, Candida Genome Database phenotype annotations

Parent terms: is a metal resistance: increased

Genes whose perturbation gives this phenotype (1):
- MRS4 (Fe(2+) transporter): null, homozygous diploid, classical genetics PMID:22846114
